# Atf7ip (activating transcription factor 7 interacting protein)

Organism: Mus musculus
Source: ChIP-Atlas target genes
Method: ChIP-seq peaks within 1 kb of the transcription start site, averaged over public experiments; at most 1,000 genes are listed

Genes ranked by mean peak score (218):
Stag3, Gpc2, Lamp1, Sfi1, Amdhd2, Adprs, Micu2, Zmym6, Dvl2, Ilf3, Mfsd1, Sh3glb1, Sox30, Nap1l5, Zcwpw1, Washc2, Tasor, Bglap3, Inpp5f, Mkrn3, Sspn, Osgep, Apex1, Asmt, Eif5a2,
Hexa, Gpcpd1, Cetn3, Smarca5, Tex19.1, Hormad1, Rgcc, Mcts2, Slc33a1, Morc2a, Prr19, Kbtbd6, Plekhg4, Atp6v0d1, Msh4, Gemin4, Dbil5, Ppp1r8, Kdm3a, Zranb1, Vmn2r4, Tsnax, Snta1, Ppwd1, Cenpk,
Ptprs, Gpat2, Atp6v1h, Dyrk1b, Knl1, Rad9a, Atp5mc2, Tcam1, Kdm3b, Med4, Crebzf, Cln3, Cops7a, Orai1, Igf2r, Oasl1, Fyco1, Rpp38, Dpp7, Sycp3, Stpg2, Trim52, Rc3h2, Ddx4, Cmc1,
Dctn6, Clk4, BC049762, Cdk4, Tle7, Hjurp, A730008H23Rik, Polr1has, Polr1h, Clcn3, Mterf1a, Wdr81, Tbccd1, Mov10l1, Dux, Dnajb11, Slc36a1, Herc2, Dcp2, Ankrd37, Zfyve16, Vps18, Gm13290, Gm13289, Gm13285,
Retreg2, Cnppd1, Yipf5, Iho1, Tmed9, Nek2, Lman1, Zfp623, Rab8a, Mthfr, Disp2, Clcn6, Zdbf2, Pcdhga12, Zbtb40, Tomt, Plpp6, Lamtor1, Spata6l, Slc25a31, Fitm2, Senp5, Pramel1, Cep164, Nudt9,
Hyou1, Ypel5, Xkr6, Spns1, Lrriq3, Fpgt, Syce1, Gtf2f2, Plod2, Pla2g5, Gm13288, Akap11, Ppp1r3c, Slc39a10, Abhd18, Sgce, Peg10, Pebp1, Mrps23, Lipe, Paqr9, D1Pas1, Nhsl3, Rassf8, Cep15,
Aip, Acad9, Rheb, Togaram1, Klhl28, Tbrg1, Gins3, Cmtr2, Clns1a, Meiosin, Tasor2, Slc2a7, Rbm17, Smg1, Vta1, Slc71a2, Mettl25, Ccdc59, Trim28, Nr3c1, Kdm8, Ciart, Actr10, Rnf212b, Vps33a,
Rpl10l, Osbpl5, Vps11, Htr5b, Ccdc166, Nudt15, Rnf17, Stk31, Smap1, Fancl, Chic2, 1700018B08Rik, Sephs2, Prcp, Mterf1b, Ddias, Zkscan16, Spop, Spata22, Nat8f4, Cenpw, Rusc2, Ctdp1, Vamp9, Sumf1,
Smc1b, Ccny, Zranb2, Top1, Meioc, Napa, Nr1d1, Rrm1, Ccdc91, Gm17266, Exd1, Chp1, Chordc1, Cdkn2c, Ahi1, Gins4, Ankrd28, Adamts10
